GO term: B cell homeostasis
Species: Gallus gallus
Database: Gene Ontology annotations
Description: The process of regulating the proliferation and elimination of B cells such that the total number of B cells within a whole or part of an organism is stable over time in the absence of an outside stimulus.
Identifier: GO:0001782
Synonyms: B lymphocyte homeostasis; B-cell homeostasis; B-lymphocyte homeostasis
Parent terms: is a lymphocyte homeostasis
Child terms with annotated genes: B-1 B cell homeostasis (1)
Aspect: biological process
Evidence codes: IBA biological aspect of ancestor; IEA electronic annotation

Genes annotated directly (2):
- NCKAP1L (NCK associated protein 1 like): involved in, IEA
- TNFRSF13B (TNF receptor superfamily member 13B): involved in, IBA

Further genes annotated to more specific terms (1):
- TNFAIP3 (TNF alpha induced protein 3)
